microRNA set: neuron apoptotic process (GO:0051402)
Species: Mus musculus
Database: miEAA, GO Annotations indirect mature

microRNAs (207):
mmu-let-7b-5p, mmu-let-7d-5p, mmu-miR-101a-3p, mmu-miR-101b-3p, mmu-miR-103-3p, mmu-miR-106a-5p, mmu-miR-107-3p, mmu-miR-1187, mmu-miR-1188-5p, mmu-miR-1191a, mmu-miR-1192, mmu-miR-1194, mmu-miR-1195, mmu-miR-1197-3p, mmu-miR-1224-5p, mmu-miR-124-3p, mmu-miR-124-5p, mmu-miR-1258-5p, mmu-miR-125a-3p, mmu-miR-126a-5p, mmu-miR-128-3p, mmu-miR-129-5p, mmu-miR-130b-3p, mmu-miR-132-3p, mmu-miR-133a-3p,
mmu-miR-135a-5p, mmu-miR-136-5p, mmu-miR-137-3p, mmu-miR-138-5p, mmu-miR-142a-5p, mmu-miR-143-3p, mmu-miR-144-3p, mmu-miR-145a-5p, mmu-miR-149-5p, mmu-miR-150-5p, mmu-miR-155-5p, mmu-miR-15a-5p, mmu-miR-16-5p, mmu-miR-17-3p, mmu-miR-17-5p, mmu-miR-181a-5p, mmu-miR-181b-5p, mmu-miR-185-5p, mmu-miR-1896, mmu-miR-1904, mmu-miR-1906, mmu-miR-1930-5p, mmu-miR-1948-3p, mmu-miR-195a-5p, mmu-miR-1968-5p,
mmu-miR-1970, mmu-miR-199a-5p, mmu-miR-1a-3p, mmu-miR-1b-5p, mmu-miR-200b-3p, mmu-miR-203-3p, mmu-miR-204-5p, mmu-miR-206-3p, mmu-miR-20a-5p, mmu-miR-20b-5p, mmu-miR-210-3p, mmu-miR-210-5p, mmu-miR-21a-3p, mmu-miR-22-3p, mmu-miR-221-3p, mmu-miR-223-3p, mmu-miR-23a-3p, mmu-miR-23a-5p, mmu-miR-23b-3p, mmu-miR-24-3p, mmu-miR-26a-5p, mmu-miR-27a-3p, mmu-miR-290a-5p, mmu-miR-292a-5p, mmu-miR-297a-5p,
mmu-miR-297b-3p, mmu-miR-297b-5p, mmu-miR-297c-5p, mmu-miR-29a-3p, mmu-miR-29b-2-5p, mmu-miR-29b-3p, mmu-miR-29c-3p, mmu-miR-301b-3p, mmu-miR-3059-5p, mmu-miR-3061-3p, mmu-miR-3064-5p, mmu-miR-3065-5p, mmu-miR-3069-3p, mmu-miR-3073a-5p, mmu-miR-3082-5p, mmu-miR-3085-3p, mmu-miR-3089-5p, mmu-miR-3093-3p, mmu-miR-3095-3p, mmu-miR-3098-3p, mmu-miR-30a-5p, mmu-miR-30d-5p, mmu-miR-30e-5p, mmu-miR-31-5p, mmu-miR-3100-3p,
mmu-miR-3101-5p, mmu-miR-3102-5p, mmu-miR-3105-3p, mmu-miR-3106-5p, mmu-miR-320-3p, mmu-miR-324-3p, mmu-miR-328-3p, mmu-miR-329-3p, mmu-miR-335-3p, mmu-miR-335-5p, mmu-miR-340-5p, mmu-miR-342-3p, mmu-miR-343, mmu-miR-344b-3p, mmu-miR-3473a, mmu-miR-3473c, mmu-miR-34a-5p, mmu-miR-34b-5p, mmu-miR-362-3p, mmu-miR-362-5p, mmu-miR-363-5p, mmu-miR-377-3p, mmu-miR-381-3p, mmu-miR-3971, mmu-miR-425-5p,
mmu-miR-429-3p, mmu-miR-433-3p, mmu-miR-449a-5p, mmu-miR-451a, mmu-miR-452-5p, mmu-miR-465a-5p, mmu-miR-465b-5p, mmu-miR-465c-5p, mmu-miR-466a-3p, mmu-miR-466a-5p, mmu-miR-466b-3p, mmu-miR-466c-3p, mmu-miR-466d-3p, mmu-miR-466d-5p, mmu-miR-466e-3p, mmu-miR-466e-5p, mmu-miR-466f, mmu-miR-466f-3p, mmu-miR-466f-5p, mmu-miR-466i-3p, mmu-miR-466i-5p, mmu-miR-466k, mmu-miR-466l-5p, mmu-miR-466m-3p, mmu-miR-466n-3p,
mmu-miR-466o-3p, mmu-miR-466p-3p, mmu-miR-466p-5p, mmu-miR-466q, mmu-miR-467a-5p, mmu-miR-467f, mmu-miR-467g, mmu-miR-468-3p, mmu-miR-470-5p, mmu-miR-494-3p, mmu-miR-495-3p, mmu-miR-497a-5p, mmu-miR-503-5p, mmu-miR-5046, mmu-miR-5101, mmu-miR-5110, mmu-miR-539-3p, mmu-miR-541-5p, mmu-miR-542-3p, mmu-miR-546, mmu-miR-5626-3p, mmu-miR-599, mmu-miR-667-3p, mmu-miR-668-3p, mmu-miR-669a-3-3p,
mmu-miR-669a-3p, mmu-miR-669c-3p, mmu-miR-669f-3p, mmu-miR-669m-3p, mmu-miR-669o-3p, mmu-miR-672-3p, mmu-miR-679-5p, mmu-miR-686, mmu-miR-692, mmu-miR-694, mmu-miR-696, mmu-miR-6998-3p, mmu-miR-7018-5p, mmu-miR-7025-5p, mmu-miR-704, mmu-miR-706, mmu-miR-7220-5p, mmu-miR-741-3p, mmu-miR-743a-3p, mmu-miR-743b-3p, mmu-miR-758-3p, mmu-miR-760-3p, mmu-miR-770-5p, mmu-miR-7a-1-3p, mmu-miR-7a-2-3p,
mmu-miR-7a-5p, mmu-miR-7b-5p, mmu-miR-881-3p, mmu-miR-882, mmu-miR-883b-5p, mmu-miR-9-5p, mmu-miR-92a-3p
